Organism: Mus musculus
Source: TransmiR v3, ChIP-seq

Level 1: binding at a predicted promoter (1):
- mmu-mir-6236

Transcription factor: Pou2f3 (POU domain, class 2, transcription factor 3)
